Organism: Homo sapiens
Source: miEAA, GO Annotations indirect mature

microRNAs (86):
hsa-miR-875-3p, hsa-miR-4690-5p, hsa-miR-7978, hsa-miR-5196-5p, hsa-miR-6864-3p, hsa-miR-6808-5p, hsa-miR-6721-5p, hsa-miR-3910, hsa-miR-9500, hsa-miR-4455, hsa-miR-4650-5p, hsa-miR-30b-5p, hsa-miR-1827, hsa-miR-30a-3p, hsa-miR-654-5p, hsa-miR-4763-3p, hsa-miR-155-5p, hsa-miR-3915, hsa-miR-218-5p, hsa-miR-193a-3p, hsa-miR-19b-1-5p, hsa-miR-361-3p, hsa-miR-6128, hsa-miR-34a-5p, hsa-miR-6858-5p,
hsa-miR-6165, hsa-miR-1299, hsa-miR-30d-5p, hsa-miR-183-5p, hsa-miR-7155-3p, hsa-miR-3163, hsa-miR-30c-5p, hsa-miR-4689, hsa-miR-4711-5p, hsa-miR-6510-5p, hsa-miR-30a-5p, hsa-miR-8055, hsa-miR-5094, hsa-miR-26b-5p, hsa-miR-516b-5p, hsa-miR-6778-3p, hsa-miR-5000-3p, hsa-miR-6501-5p, hsa-miR-7-5p, hsa-miR-4802-5p, hsa-miR-6513-3p, hsa-miR-6733-3p, hsa-miR-320a-3p, hsa-miR-4782-5p, hsa-miR-4302,
hsa-miR-4436a, hsa-miR-92b-3p, hsa-miR-4751, hsa-miR-6893-5p, hsa-miR-17-5p, hsa-miR-541-3p, hsa-miR-744-3p, hsa-miR-940, hsa-miR-504-5p, hsa-miR-1207-5p, hsa-miR-4423-5p, hsa-miR-3650, hsa-miR-331-3p, hsa-miR-663b, hsa-miR-8076, hsa-miR-4725-5p, hsa-miR-423-3p, hsa-miR-129-5p, hsa-miR-605-3p, hsa-miR-3672, hsa-miR-30e-5p, hsa-miR-4747-5p, hsa-miR-3136-3p, hsa-miR-6879-5p, hsa-miR-6077,
hsa-miR-5004-5p, hsa-miR-19a-5p, hsa-miR-6885-3p, hsa-miR-3065-3p, hsa-miR-6514-5p, hsa-miR-1224-5p, hsa-miR-193b-3p, hsa-miR-3677-5p, hsa-miR-5706, hsa-miR-6871-3p, hsa-miR-19b-2-5p

microRNA set: nuclear RNA surveillance (GO:0071027)
